myofibril
Mus musculus, Gene Ontology annotations

The contractile element of skeletal and cardiac muscle; a long, highly organized bundle of actin, myosin, and other proteins that contracts by a sliding filament mechanism.

Identifier: GO:0030016
Parent terms: is a contractile muscle fiber
Child terms with annotated genes: sarcomere (234); myofilament (27); costamere (20); cardiac myofibril (10); skeletal muscle myofibril (1)
Aspect: cellular component
Evidence codes: IBA biological aspect of ancestor; IDA direct assay; IEA electronic annotation; IMP mutant phenotype; ISO sequence orthology; ISS sequence or structural similarity

Genes annotated directly (41):
- Kcnj8 (potassium inwardly-rectifying channel, subfamily J, member 8): located in, IDA PMID:16085792
- Myl1 (myosin, light polypeptide 1): located in, IEA; ISO
- Myh2 (myosin, heavy polypeptide 2, skeletal muscle, adult): located in, IDA PMID:21884692; IEA; ISO
- Plec (plectin): is active in, IDA PMID:26019234 | located in, IEA
- Myh6 (myosin, heavy polypeptide 6, cardiac muscle, alpha): located in, IDA (part of heart ventricle) PMID:8878443; IDA (part of cardiac muscle tissue) PMID:9884344; IEA; ISO
- Mybpc3 (myosin binding protein C, cardiac): located in, IDA PMID:10545522
- Ttn (titin): located in, ISO
- Sco2 (SCO2 cytochrome c oxidase assembly protein): located in, IEA; ISO PMID:20864674
- Pde4d (phosphodiesterase 4D, cAMP specific): located in, ISO
- Lmod1 (leiomodin 1 (smooth muscle)): located in, ISS; IEA; ISO
- Sco1 (SCO1 cytochrome c oxidase assembly protein): located in, IEA; ISO PMID:20864674
- Myl7 (myosin, light polypeptide 7, regulatory): is active in, IBA
- Tnnt2 (troponin T2, cardiac): located in, IDA PMID:10449439; IDA (part of heart) PMID:18781631; ISO
- Nrap (nebulin-related anchoring protein): located in, IDA PMID:11732910
- Col6a1 (collagen, type VI, alpha 1): is active in, IMP PMID:20716577
- Arhgef25 (Rho guanine nucleotide exchange factor 25): located in, IDA PMID:18541910; IEA
- Myh4 (myosin, heavy polypeptide 4, skeletal muscle): located in, IEA; ISO
- Ankrd1 (ankyrin repeat domain 1): located in, IDA (part of cardiac muscle tissue) PMID:18310072
- Tmod1 (tropomodulin 1): located in, IDA (part of heart) PMID:14657235; ISS; IEA; ISO
- Tpm1 (tropomyosin 1, alpha): located in, IDA (part of ventricle cardiac muscle) PMID:11356630; IDA (part of heart) PMID:9440710
- Neb (nebulin): located in, ISO
- Abra (actin-binding Rho activating protein): located in, IDA (part of brain) PMID:17194709; IDA (part of skeletal musculature) PMID:17194709
- Myod1 (myogenic differentiation 1): located in, IDA PMID:19319192; IDA PMID:21131290
- Twf2 (twinfilin actin binding protein 2): is active in, IBA | located in, IDA PMID:18837697
- Syne2 (spectrin repeat containing, nuclear envelope 2): located in, IDA (part of muscle cell) PMID:15671068
- Alppl2 (alkaline phosphatase, placental-like 2): located in, IDA PMID:19531352
- Myl12b (myosin, light chain 12B, regulatory): is active in, IBA
- Kbtbd13 (kelch repeat and BTB (POZ) domain containing 13): located in, ISO PMID:31671076
- Ankrd2 (ankyrin repeat domain 2): located in, IDA (part of skeletal muscle tissue) PMID:18310072
- Lrrc10 (leucine rich repeat containing 10): located in, IDA (part of heart) PMID:18781631
- Ablim2 (actin-binding LIM protein 2): located in, IDA (part of cell of skeletal muscle; part of skeletal musculature) PMID:17194709
- Pde4dip (phosphodiesterase 4D interacting protein (myomegalin)): located in, ISO; ISS PMID:11134006
- Myh13 (myosin, heavy polypeptide 13, skeletal muscle): located in, IDA (part of extrinsic ocular muscle) PMID:19531352; IEA
- Actg1 (actin, gamma, cytoplasmic 1): located in, IDA PMID:15194427
- Lmod2 (leiomodin 2 (cardiac)): located in, IEA; ISO
- Myh7 (myosin, heavy polypeptide 7, cardiac muscle, beta): located in, IDA PMID:21884692; IDA (part of cardiac muscle tissue) PMID:9884344; IEA; ISO
- Capn3 (calpain 3): located in, ISS; ISO
- Myl2 (myosin, light polypeptide 2, regulatory, cardiac, slow): is active in, IBA | located in, IDA (part of ventricle cardiac muscle) PMID:11356630; ISO
- Psma6 (proteasome subunit alpha 6): located in, ISS; ISO
- Myl9 (myosin, light polypeptide 9, regulatory): is active in, IBA
- Twf1 (twinfilin actin binding protein 1): is active in, IBA | located in, IDA PMID:18837697

Genes annotated directly: located in, IEA (6):
Myh1 Myh11 Myh3 Myh7b Myh8 Vcl

Genes annotated directly: located in, ISO; IEA (4):
Ankrd23, Casq1, Dmd, Tnni3

Further genes annotated to more specific terms (208):
3425401B19Rik, Abcc9, Acta1, Actc1, Actn1, Actn2, Actn3, Actn4, Adprhl1, Adra1a, Ahnak, Ahnak2, Ak1, Akap4, Aldoa, Ank1, Ank2, Ank3, Anxa5, Arf1, Asb2, Atp2a1, Atp2b4, Bag3, Bin1,
Bmp10, Ca3, Cab39, Cacna1c, Cacna1d, Cacna1s, Calm1, Calm2, Calm3, Capzb, Casq2, Cav3, Cavin4, Cfl2, Cmya5, Cryab, Csrp1, Csrp2, Csrp3, Ctnnb1, Dag1, Dctn4, Des, Dnajb4, Dnajb6,
Dst, Fbp2, Fbxl22, Fbxo22, Fbxo32, Fermt2, Fhl2, Fhl3, Fhod3, Fkbp1a, Fkbp1b, Fkrp, Flna, Flnb, Flnc, Frg1, Fxr1, Ggps1, Glrx3, Grin2b, Grk3, Habp4, Hdac4, Homer1, Hrc,
Hspb1, Igfn1, Ilk, Itgb1bp2, Jph1, Jph2, Jup, Kat2b, Kcna5, Kcne1, Kcnn1, Kcnn2, Kcnn3, Kctd6, Klhl40, Klhl41, Krt19, Krt8, Ky, Ldb3, Lman1, Lmod3, Lrrc39, Mef2c, Mmp2,
Mtm1, Mtmr12, Mybpc1, Mybpc2, Mybph, Mybphl, Myl3, Myl4, Myo18b, Myom1, Myom2, Myom3, Myot, Myoz1, Myoz2, Myoz3, Mypn, Myzap, Nbr1, Nebl, Nexn, Nos1, Nos1ap, Obscn, Pak1,
Palld, Parva, Parvb, Pde4b, Pdlim1, Pdlim2, Pdlim3, Pdlim4, Pdlim5, Pdlim7, Pgm1, Pgm5, Polr2m, Ppp1r12a, Ppp1r12b, Ppp2r5a, Ppp3ca, Ppp3cb, Prkd1, Psen2, Pygm, Pyroxd1, Rem1, Rpl15, Rpl17,
Rpl4, Rpl6, Rpl7, Rtl1, Rtn2, Ryr1, Ryr2, Ryr3, S100a1, Scn1a, Scn3b, Scn5a, Scn8a, Sdc4, Simc1, Slc2a1, Slc4a1, Slc8a1, Slmap, Smn1, Smpx, Smtnl1, Sorbs2, Sphkap, Sptan1,
Sptbn1, Sqstm1, Sri, Stk11, Stub1, Styxl2, Svil, Sync, Syne1, Synm, Synpo, Synpo2, Synpo2l, Tcap, Timp4, Tjp1, Tmod2, Tmod3, Tmod4, Tnnc1, Tnnc2, Tnni1, Tnni2, Tnnt1, Tnnt3,
Tpm2, Trim32, Trim54, Trim63, Trpc1, Tuft1, Unc45b, Xirp2
